Relations of Homo sapiens C2 in curated interaction databases, through Pathway Commons

C2 interacts with C3 (HPRD) [PMID 3546307]; C4A (BioGRID/HPRD) [PMID 10946278, 11341920]; C4B (BioGRID/HPRD) [PMID 10946278, 11341920]; C4B_2 (BioGRID/HPRD) [PMID 10946278, 11341920]; C5 (HPRD) [PMID 12878586]; CD55 (IntAct/BioGRID) [PMID 28514442, 33961781]; CREB3 (IntAct/BioGRID) [PMID 25910212]; EBP (IntAct/BioGRID) [PMID 32296183]; ERGIC3 (IntAct/BioGRID) [PMID 32296183]; FAM209A (IntAct/BioGRID) [PMID 32296183]; HNF1A (BIND) [PMID 14988562]; HNF4A (BIND) [PMID 14988562]; HNRNPH1 (BioGRID) [PMID 26760575]; MASP1 (HPRD) [PMID 10946292]; MUC1 (IntAct/BioGRID) [PMID 32296183]; ONECUT1 (BIND) [PMID 14988562]; SEC11C (IntAct/BioGRID) [PMID 32296183]; SLC10A1 (IntAct/BioGRID) [PMID 32296183]; SLC35C2 (IntAct/BioGRID) [PMID 32296183]; STOM (IntAct/BioGRID) [PMID 32296183]; ZNF197 (HPRD) [PMID 8175701].